# GOBP_CELL_CELL_ADHESION

Organism: Mus musculus
Source: MSigDB 2026.2.Mm, GO biological process

cell-cell adhesion

Members (1004):
Cdh16, Sftpd, Socs1, Pawr, Hsph1, Dennd6a, Astn2, Popdc2, Lgals9, Cldn2, Tenm4, Adgrl3, Fga, Itga8, Emb, Ric8a, Cd164, Itgad, Ppara, Pcdhb8, Kat5, Lrrc4c, H2-Oa, Thy1, Erbb2,
Ceacam5, Tnfsf13b, Cd3e, Grid2, Dab1, Dchs2, Icam1, Lgals8, Dsc2, Nphs1, Cdh2, Magi2, Myadm, Pcdhga2, Pcdhb2, Negr1, Pcdh1, Pcdhgc4, Cd24a, Ntn1, Nrarp, Aqp4, Cd200r1, Dusp10, Hspb1,
Mdga2, Cd99l2, Mapk14, Scrib, Cldn12, Parp12, Cdh13, Dsc1, Pcdhb15, Il1rl2, Itgb7, Arid2, Prnp, Thbs2, Cd2ap, Adamts18, Epcam, Mfsd2b, Cxcl12, Pik3r1, Pnp, Serpinb8, Prdx2, Bloc1s4, Pcdhga12,
Ccr5, Pcdhga1, Swap70, Gpam, Clstn2, Cdh6, Aif1, Ifng, Il7, Lrp5, Tnfaip3, Iglon5, Nr5a2, Plxnb2, Itgb3, P2ry12, Tnfsf4, Lpp, Atp1b2, Cadm4, Zc3h8, Smarcc1, Pcdh9, Plpp3, Podxl2,
Ncam1, Itga5, Ephb4, Unc5d, Mmrn1, Cd209e, Pcdhga11, Flot2, Nfkbiz, Nlgn1, Kifap3, Fat4, Nectin1, Dlg3, Emilin2, Il4ra, Cited2, Tarm1, Carmil2, Alox5, Itgb6, Pdgfra, Anxa1, Hlx, Ccr7,
Lgals3, Ido1, Pcdhgb1, Cx3cl1, Zmiz1, Cdk5r1, Pear1, Ufl1, Atp2c1, Myot, Lrfn4, Actl6b, Tnfsf18, Igf1, Hmcn1, Foxp3, Crb1, Gla, Icosl, Nt5e, Brd2, Tjp3, Cdhr18, Pcdhga9, Cstdc5,
Lag3, Selplg, Dlg4, Nectin2, Pkd1, Nlgn2, Vcam1, Pbrm1, Cd59b, Prickle1, Pcdhb16, Stxbp1, Cldn22, Gldn, Cd55b, Srf, Tespa1, Arvcf, Sdk2, Plekha7, Palld, Jag1, Adipoq, Actb, Zfp703,
Bmp4, Igdcc4, Pcdh17, Cd6, Tyk2, Cd48, Opa1, Amigo3, Rps3, Sox2, Ephb3, Col13a1, Pcdha8, Spta1, Cdh26, Cntn6, Pcdhb13, Il21, Cxcl13, Cd80, Cav1, Vcl, Cldn18, Cd74, Tgfb1,
Pecam1, Tnfrsf14, Nfkbid, Sell, Pde5a, Cyp1b1, Ptpru, Cd177, Ppp3ca, Arid1a, Cldn4, Ptprs, Csta3, Pdpn, Tnfsf14, Itgam, Igsf11, Akna, Il1a, Sox12, Fermt3, Sele, Skap1, Ywhag, Ptk2,
Slitrk1, Sh2b3, Il2, Pcdhb5, Flrt3, St3gal4, Mmp24, Cntn2, Pcdhgc3, Pcdh8, Ctsg, Dpp4, Ap3b1, Zfp608, Sash3, Itgb4, Lrrc7, Cdh8, Dnajb6, Bhlha15, Pkhd1, Sparcl1, Kifc3, Cd160, Fut9,
Nck2, Vinac1, Efnb3, Gata1, Pdia2, Sox13, Itga6, B2m, Cblb, Ccl21b, Mex3b, H2-Ea, Ctnna3, Lrfn5, Ccl21a, Thbs1, Adgrv1, Il1rn, Cdh9, Selenok, Klhl22, Skint1, Pip5k1c, Pdia3, Ppm1f,
Pnn, Mypn, Skint2, Gpc4, Scarf2, Pcdhgb5, Chst4, Cyld, Cldn6, Zfp36l1, Stfa3, Rasal3, Fut7, Efnb1, Taok2, Abl2, Sox4, Tmem131l, Cbll1, Tyro3, Runx3, Svep1, Pik3r6, Umod, Tmx1,
Gcnt1, Bmp5, Dusp3, Cdh23, Lef1, Tgfbr2, Clec4g, Gata5, Itgax, Madcam1, Cd274, Mia3, Tfrc, Epo, Epha3, Tspan32, Klhl25, Cd59a, Slc7a11, Tmem47, Ripk2, Nf2, Cd200l1, Pcdha3, Tenm2,
Epha7, Cldn16, C1qtnf1, Gpr65, Cldn15, Vegfa, Izumo1, Trpv4, Pdia6, Tjp2, Lyn, Arg2, Fblim1, Ptprd, Boc, Itgb5, Tubb1, Nfat5, Gimap3, Ccl5, Flot1, Gata3, Stfa2, Pvr, Cxadr,
Traf6, Cd86, Tbx21, Usp5, Megf11, Slitrk5, Grb2, Ctnnb1, Il23r, Jak3, Tln2, Pcdhb9, Foxf1, Malt1, Pcdha10, Ajuba, Ap3d1, Cd69, Pcdh19, Pycard, Bcl6, Muc4, Adora2a, Ninj1, Rapgef1,
Fbxo38, Kirrel2, Pdcd1, Blm, Cdh17, Vmp1, Socs6, Igsf5, Crnn, Igsf23, Tnr, S100a8, Il6ra, Jup, Twsg1, Cdhr2, Efnb2, Lamb1, Cdh22, Msn, H2-Ab1, F2rl3, Ctnnd1, Ada, Piezo1,
Ctla4, Fat3, Efr3a, Itga9, Lims2, Popdc3, Ambra1, Jak2, Pkp4, Pcdhgb2, Syk, Il1rap, Zc3h12d, Nrg1, Entpd1, Cd300a, Cdhr17, Skint5, Tnfrsf21, Skint8, Tgfb2, Pik3cb, Cd44, Amigo2, Postn,
Ccl19, Prkar1a, Cd200l2, Jam2, Tnip1, Nck1, Adam9, Fcho1, Htr2a, Cldn7, Smarca2, Foxj1, Ep300, Cbl, Stat5b, Alox12, Pcdha2, Apoa4, Nkap, Smarcc2, Ceacam2, Ubash3b, Cldn9, Cd209a, Cdh20,
Smarca4, Mpz, Celsr3, B4galnt2, Mettl3, Nfasc, Casp3, Pkp1, Ptpn23, Cd93, Tgfbi, Fadd, Sox9, Sema4d, Ctnna2, Cd9, Cdh3, Dsg3, Cstdc4, Dtx1, Vwf, Igsf9b, Pcdhga5, Nrcam, Itgae,
Cntn1, Igdcc3, Rhoh, Pcdha1, Cstdc6, Rasgrp1, Mdga1, Pcdhb14, Cldn10, Itgb8, Cd1d1, Csta2, Nckap1l, Cdhr3, Lao1, Olr1, Cdhr1, Dsg1a, Afdn, Kit, Cplane2, Cfh, Notch1, Dnaja3, Pcdh7,
Ccdc141, Lims1, Icos, Pcdhga6, Plxnb3, Pcdh12, Nrxn1, Rnase10, Cd55, Pcdh10, Kirrel3, Epb41l5, Pcdha6, Icam4, Vezt, Dlg2, Opcml, Jam3, Stk10, Socs5, Ceacam1, Egr3, Golph3, Ntng1, Myh9,
Ext1, Smarcd3, Gstp1, Nlrp3, Ccn1, Gnrh1, Bsg, Fat1, Crisp2, Mbp, Bcl2, Ppia, Zp3, Gcnt2, Il2rg, Smarcd1, Pcdhga3, Dapl1, Mapk7, Xbp1, Pcdhb22, Esam, Pcdhga8, Pcdhb21, Rag2,
Ctnna1, Il36b, Spn, Vtcn1, Sart1, Lrrc32, Pcdha7, Il6, Shb, Ntng2, Pcdhb3, Rc3h1, Pcdhgc5, Pcdhb19, Il12a, Ret, Adtrp, Efna5, Il15, Tnfsf11, Cdh11, Tmigd1, Pla2g5, Mpzl2, Nectin3,
Popdc1, Plek, Crtam, Lax1, Wnt4, Vsig10l2, Gtpbp4, Mapk3, Cyrib, Ascl2, Fut4, Cldn14, Calca, Alcam, Itga11, Zfp35, Lep, Cd200, Il10, Ninj2, Ttyh1, Pde4d, Myo10, Wnk1, Cdh1,
Rap1gap, Marchf7, Rela, Gimap5, Rac2, Cdh7, Akt1, Srpx2, Pcdhb6, Dock8, Itga2, Klf4, Prkd1, Elane, Cd34, Itch, Cdhr4, Shh, Pcdh18, Pla2g2d, Pkp3, Btn2a2, Ccm2l, Itga7, Comp,
Pcdhga4, Nexmif, Cdh10, Csta1, Itgbl1, Adam19, Mip, Bmp2, Bmp7, Ccl28, Rgcc, Siglech, Robo4, Dsg2, Ptprm, Ccr2, Cadm1, Cd46, Il12rb1, Il6st, Coro1a, Cd36, Pcdha12, Mink1, Lrrc4,
Igsf9, Tenm3, Ccl2, Fgl1, Zdhhc2, Lypd11, Stxbp3, Bmi1, Pcdha5, Cdsn, Notch4, Cldn11, Prkca, Spint2, Zdhhc21, Cd276, Emilin1, Cd5, Ctnnd2, Loxl3, Add2, Cldn1, Dlg1, Scgb1a1, Cntn5,
Prkcq, Tnfsf9, Bcl10, Hmcn2, Cadm3, Pcdhb20, Ptprt, Rara, Slc4a1, Ptpn11, Fer, Pcdhgb4, Nexn, Sdk1, Slc39a8, Pdcd1lg2, Itga1, Dlg5, Wnt7b, Elfn1, Fgg, Gpnmb, Spi1, Ptpn22, Serpine2,
Ets1, Brd4, Dsg1b, Vps33b, Fndc3a, Foxo3, Cbln1, Prkcd, Cdh4, Il18, Cx3cr1, Megf10, Pcdha9, Irf1, Erf, Prkg1, Crb2, Ptprc, Havcr2, Cdh5, Pla2g2f, Fgfrl1, Mdk, Ndfip1, Gp6,
Anxa9, Pcdhb17, Hfe, Clstn3, Tcam1, H2-Aa, Fat2, Alox15, Dsg1c, Acvr1, Pcdhga10, Cd81, Slc4a2, Emcn, Selp, Runx1, Tjp1, Itgav, 4930438A08Rik, Rag1, Ass1, Itga2b, Lrfn3, Cdc42, Apoa1,
Lgals2, Has2, Ptafr, Cadm2, Gli3, Cldn3, Il2ra, Brd7, Prkcz, Mir326, Igf2, Neo1, Nlgn3, Tspan9, Sdc4, Pcdhga7, Abca12, Tnfrsf13c, Il12b, Cdh15, Kif26b, Camsap3, Il1rapl1, Cd209c, Hsp90aa1,
Stat5a, Ikzf1, Ifnb1, Perp, Pdia4, Zc3h12a, Cd47, Ntm, Sirpb1a, Slitrk3, Egfr, Pcdhb1, Rock1, Ptpn6, H2-DMb2, Phf10, Cd4, Pcdh15, Slc7a1, H2-Eb1, Dsp, Slitrk2, Gm5849, Clec7a, Tnf,
Ank3, Skint7, Adk, Lrg1, Cdkn2a, Cdh18, Itgal, Tenm1, Cdh12, Hspd1, Vsig4, Pkp2, Cd28, Actl6a, Tnxb, Muc21, Specc1l, Cdh24, Dusp22, Igfbp2, Psen1, Bad, Lrp6, H2-DMa, Btla,
Sfn, Pard3, Ezr, Nodal, Cyfip2, Pcdh20, Cd2, Pcdhb7, Fgl2, Pcdhac2, Cela2a, Slit2, Lck, Ildr2, Smad7, Magi1, Il4i1, Chst2, Fyn, Stfa2l1, Pcdhac1, Nptn, Dhps, Cdhr5, Adgrg1,
Hes1, Cldn8, Gp1ba, Adam8, Ptprf, Gnas, Kirrel1, Pcdhb11, Clstn1, Shc1, Cd244a, Tek, Jak1, Cdh19, Slamf1, Pcdh11x, Pcdhb12, Colec10, Nr4a3, Vav1, Ripor2, Elfn2, Ptpn2, Golga1, Dsc3,
Itga3, Ccn3, Smarcd2, Itgb2l, Zbtb1, Itgb1, Lrrc4b, Prkaa1, Src, Pcdha4, Lama3, Icam5, Nectin4, Npnt, Rc3h2, Tbx18, Smarcb1, Itgb2, Rhoa, H2-DMb1, Bmp6, Amigo1, Ccl25, Cldn17, Il7r,
Pcdha11, Lsamp, Arg1, Pcdhgb7, Gpr35, Cd40lg, Scarf1, Cdon, Parva, H2-Ob, Mad1l1, Smarce1, Hmgb1, Map2k5, Pcdhb4, Ceacam18, Icam2, Fstl3, Tacstd2, Dsg4, Il12rb2, Btnl2, Robo2, Irgm1, Capn1,
Il4, Slc6a4, Sirpb1b, Robo1, Ager, Rap2b, Cbfb, Zbtb7b, Dscam, Ppp1ca, Dchs1, Tigit, Il20rb, Thbs4, Dscaml1, Abl1, Zap70, Cldn5, F11r, Lgals1, Pag1, Cttn, Podxl, Irak1, Csk,
Stfa1, Itga10, Jaml, Xcl1, Itpkb, Tln1, Glmn, Cldn19, Ythdf2, Slfn1, L1cam, Thbs3, Sirpa, Celsr2, Vnn1, Ccdc88b, Il1b, Pf4, Astn1, Pcdhb10, Mcam, Lypd10, Cldn23, Cebpb, Card11,
Laptm5, Ephb6, Pcdhb18, Cd83, Skint6, Wnt1, Cd27, S100a9, Prtg, Pcdhgb6, Itga4, Wnt5a, Mag, Dcc, Skint3, Epha4, Il23a, Map2k1, Ihh, Zfp609, Celsr1, Plaur, Wnt3a, Mad2l2, Tnfaip8l2,
Peli1, Vsir, Fgb, Pck1

Exact source: GO:0098609
